positive regulation of platelet aggregation
Danio rerio, Gene Ontology annotations

Any process that activates or increases the frequency, rate or extent of platelet aggregation. Platelet aggregation is the adhesion of one platelet to one or more other platelets via adhesion molecules.

Identifier: GO:1901731
Synonyms: positive regulation of blood platelet aggregation; up regulation of blood platelet aggregation; up regulation of platelet aggregation; up-regulation of blood platelet aggregation; up-regulation of platelet aggregation; upregulation of blood platelet aggregation
Parent terms: is a positive regulation of homotypic cell-cell adhesion; is a regulation of platelet aggregation
Regulates: positively regulates platelet aggregation
Aspect: biological process
Evidence codes: IBA biological aspect of ancestor

Genes annotated directly (3):
- pdpn (podoplanin): involved in, IBA
- emilin2b (elastin microfibril interfacer 2b): involved in, IBA
- emilin2a (elastin microfibril interfacer 2a): involved in, IBA
